Organism: Bos taurus
Source: Gene Ontology annotations
Aspect: molecular function
Evidence codes: IEA electronic annotation

Genes annotated directly (1):
- ALOX15B: enables, IEA

GO term: arachidonate 8(S)-lipoxygenase activity
Catalysis of the reaction: arachidonate + O2 = (5Z,8S,9E,11Z,14Z)-8-hydroperoxyicosa-5,9,11,14-tetraenoate.
Identifier: GO:0036403
Parent terms: is a oxidoreductase activity, acting on single donors with incorporation of molecular oxygen, incorporation of two atoms of oxygen
